MXI1 (MAX interactor 1, dimerization protein)
Homo sapiens, ChEA3 tissue library, cervix

Content: genes co-expressed with the factor in samples of this tissue

Co-expressed genes (300):
CD55, HPS3, PAQR5, PPP1R3C, EGLN3, GRB10, CA9, BNIP3, PPFIA4, TSPAN8, NDRG1, LMO7, RP11-298A10.2, PTPRH, PGK1, FAHD2P1, HK2, ZNF395, KIAA0319, PTPRR, FA2H, ITGA5, PLIN2, EPS8L3, PHKA1,
MUC13, CREG2, CCDC110, FOXF2, TM4SF1, GRK5, GPRC5A, ODAM, ENO2, ESYT2, IGFBP3, C1orf226, CCN5, CFB, TNNT1, MEGF6, SMS, TMEM221, RPS28P7, ANGPTL4, NTS, HEY1, FOXC1, EFL1, KDM3A,
SYDE1, BMP6, PPP1R3G, LUZP6, TMPRSS3, TNFRSF11A, SRMS, DEPDC7, ALDOC, COL4A6, C9orf153, GAGE12F, GAGE12G, TMEM47, PFKFB4, ANKRD30A, ALX1, BCKDHA, NRG4, KRT10, EVPLL, CCDC187, NDST4, OSBP2, RP11-277P12.6,
SNX33, HLA-U, SERPINB6, ADM, RP11-415I12.2, CNOT8, APEX2, AC016717.1, MBNL3, GDA, MCU, SLC6A7, LDHA, AC018641.7, IRGC, SEPTIN2P1, SMAP1, FOLR1, CDCA7L, FTH1P15, CREB3L3, ALDOA, UBASH3A, C11orf86, RHPN2,
SLCO1B3, FZD10, PRSS36, PRSS41, GAPDH, RHOF, ADSS1, RPS4X, EEF2, LOXL2, EGLN1, RP11-242D8.3, AC005943.2, CLIC5, RHOT1P1, RP11-565P22.6, RHAG, ALOX15B, FAM107B, CACNG6, DLG3, GKN1, TBC1D3C, SLC27A2, XK,
GARIN5A, TMEM164, CLU, FAM13A, TRIM15, AC016577.1, TEKTIP1, MISP, IGBP1, GNMT, AKAP12, TMTC1, SBK3, C1QL1, SERPINF2, GLP2R, OCRL, TRIM29, AP001052.1, PRPS2, RASGEF1C, PAPSS2, RP11-799D4.1, PHF21A, TEX36,
CFAP96, IGLJCOR18, SRGAP2D, PABIR2, AC008592.3, OPTC, LIMCH1, PIM1, RPS2P5, BMS1P11, NXPE2, RP11-572P18.1, S1PR4, TPI1, RP11-545J16.1, CHCHD2P4, MTND3P22, ARAF, DNER, KRT8P26, RPL4, C13orf42, MT4, GPI, RPL12,
CIMAP2, KLRK1, ELF3, APOC3, PLOD2, CSPG5, NBPF4, MKRN1, PFKP, AL109927.1, HOXC10, KLRC4-KLRK1, RP11-348A7.1, MYO1E, NOL3, DHX32, RCOR2, HGD, PSCA, ANKRD37, HCG4B, SMIM10, RP11-242D8.2, CYP1A1, LEO1,
EIF2AK1, PLP2, AL135787.1, MB, CTD-2114J12.1, VDAC2, BANF1P2, HYI, KRT16P1, EEF1G, DHRS7C, RAPGEF4, BTRC, ABCB7, LINC01556, HILPDA, PTK6, ATP7A, AC073415.2, MATK, NONO, MED14, IZUMO4, TRIM10, CALB1,
FBXO21, CDKN1B, RP4-800G7.1, BCHE, AC006449.1, AC006449.2, PDE2A, CTD-2318O12.1, AGR2, GYS1, SLC12A3, AC126544.4, RPLP0, PPEF1, RP11-435I10.3, ETNPPL, SMOX, SLC39A6, PPME1, ABCC3, MOSPD1, LPIN2, GBE1, ACBD5, UBQLN4,
RP11-927P21.8, HHLA1, AC090505.5, MTCO3P39, BHLHE40, ERI1, DDIT4, OTUD5, KLK1, RNF208, COPA, RP11-66N11.6, FAM162A, AC004383.3, INTS4P2, ALKBH5, AVPI1, MED12, RP13-254B10.1, SLC6A8, PKM, GAGE12B, C8orf58, CPNE9, WIPI2,
UXT, HSFX1, LDLRAD3, RP11-258C19.4, PDK3, RPL22P19, PRSS21, HIBADH, ABHD17C, PDIA3P2, ABCG1, SEZ6L2, DLX4, CXCR4, AC005154.8, RAC1, RP11-537E18.1, MFSD12, RP11-166N6.1, CTC-756D1.1, RP11-56M3.1, ABCC8, UPRT, RP11-809H16.3, NCKIPSD
